Organism: Drosophila melanogaster
Source: Alliance of Genome Resources disease annotations
Evidence codes: IEA electronic annotation

Associated genes (1):
- Xpd: implicated via orthology, IEA based on ERCC2 (Hsa), Ercc2 (Mmu), xpd-1 (Cel)

Disease: xeroderma pigmentosum group D
A xeroderma pigmentosum that has material basis in homozygous or compound heterozygous mutation in the excision repair gene ERCC2 on chromosome 19q13.
Identifier: DOID:0110845
Synonyms: xeroderma pigmentosum IV; xeroderma pigmentosum VIII; XP4; XP8; XPD; XPDC
Parent terms: is a xeroderma pigmentosum
